LYSMD3 (Homo sapiens): relations recorded in curated interaction databases

LYSMD3 interacts with ACTA2 (BioGRID) [PMID 33961781]; BMP2K (IntAct) [PMID 35452674]; CA9 (BioGRID) [PMID 28692057]; CFTR (IntAct) [PMID 36012204]; DERL1 (BioGRID) [PMID 34079125]; ELOVL5 (BioGRID) [PMID 34079125]; GJD3 (BioGRID) [PMID 34079125]; HSD17B11 (BioGRID) [PMID 34079125]; HSD3B7 (BioGRID) [PMID 34079125]; OTULINL (BioGRID) [PMID 31056421]; RHBDD1 (BioGRID) [PMID 31177093]; TGOLN2 (BioGRID) [PMID 35696571]; TMEM17 (IntAct/BioGRID) [PMID 26638075]; TMEM216 (IntAct/BioGRID) [PMID 26638075].